retinitis pigmentosa 51
Xenopus tropicalis, Alliance of Genome Resources disease annotations

A retinitis pigmentosa that has material basis in mutation in the TTC8 gene on chromosome 14q31.

Identifier: DOID:0110398
Synonyms: RP51
Parent terms: is a retinitis pigmentosa
Evidence codes: IEA electronic annotation

Associated genes (1):
- ttc8 (tetratricopeptide repeat domain 8): implicated via orthology, IEA based on TTC8 (Hsa)
